Organism: Homo sapiens
Source: Harmonizome dataset Reactome Pathways 2014
Set type: pathway

Genes (28):
POLR2I, GTF2F1, POLR2B, ERCC3, NCBP1, POLR2H, POLR2A, RNMT, POLR2F, POLR2D, POLR2J, GTF2H4, CDK7, GTF2H1, MNAT1, POLR2K, GTF2F2, SUPT5H, GTF2H3, POLR2C, POLR2L, RNGTT, GTF2H2, ERCC2, POLR2E,
POLR2G, NCBP2, CCNH

Gene list: mRNA Capping
Link: http://www.reactome.org/PathwayBrowser/#/R-HSA-72086
